# B cell receptor complex

Organism: Xenopus tropicalis
Source: Gene Ontology annotations
Aspect: cellular component
Evidence codes: IBA biological aspect of ancestor

An immunoglobulin complex that is present in the plasma membrane of B cells and that in its canonical form is composed of two identical immunoglobulin heavy chains and two identical immunoglobulin light chains and a signaling subunit, a heterodimer of the Ig-alpha and Ig-beta proteins.

Genes annotated directly (2):
- cd79a (CD79a molecule): part of, IBA
- cd79b (CD79b molecule): part of, IBA

Identifier: GO:0019815
Synonyms: B lymphocyte receptor complex; B-cell receptor complex; B-lymphocyte receptor complex; BCR complex; immunoglobulin complex, membrane bound
Parent terms: is a immunoglobulin complex; is a plasma membrane signaling receptor complex
